Set: GOBP_POSITIVE_REGULATION_OF_CYTOSOLIC_CALCIUM_ION_CONCENTRATION
Species: Homo sapiens
Database: MSigDB 2026.2.Hs, GO biological process
Description: positive regulation of cytosolic calcium ion concentration
Exact source: GO:0007204

Members (162):
ABL1, ABL2, ACKR2, ACKR3, ACKR4, ADCY5, ADCY8, ADCYAP1, ADCYAP1R1, ADRA1A, ADRA1B, ADRA1D, AGTR1, ASPH, AVP, AVPR1A, AVPR1B, AVPR2, BDKRB1, BDKRB2, C1QTNF1, C3AR1, C5AR1, C5AR2, CACNA1A,
CACNA1C, CACNA2D1, CACNB3, CALCA, CALCR, CAV1, CAV3, CCKBR, CCL1, CCL2, CCR1, CCR10, CCR2, CCR3, CCR4, CCR5, CCR6, CCR7, CCR8, CCR9, CCRL2, CD24, CD36, CD38, CD4,
CD52, CD55, CDK5, CHRNA10, CHRNA9, CIB2, CMKLR1, CX3CR1, CXCL13, CXCL17, CXCL8, CXCR1, CXCR2, CXCR3, CXCR4, CXCR5, CXCR6, CYSLTR1, DLG4, EDN1, EDNRA, EDNRB, EPO, ESR1, F2R,
F2RL1, FFAR1, FFAR4, FPR1, FPR2, FPR3, GALR1, GALR2, GATA1, GATA2, GHRL, GIPR, GLP1R, GNAT2, GNG3, GPER1, GPR32, GPR32P1, GPR33, GPR35, GRIN1, GRM5, HCRT, HMGB1, HRH4,
HTR2A, IL2, ITGAV, ITPR3, JAK2, JPH1, JPH2, JPH3, JPH4, KNG1, LPAR1, LPAR2, LPAR3, LRP6, MCHR1, MIR199A1, NMB, NMU, NOS1, NPFF, NPTN, NPY, OXT, OXTR, P2RX2,
P2RX3, P2RX4, P2RX5, P2RX7, P2RY1, P2RY4, PKD1, PLA2G1B, PLCZ1, PML, PROK2, PTGDR, PTGER1, PTGER2, PTGER3, PTGER4, PTGFR, PTGIR, RYR2, S1PR3, SAA1, SELENOT, SLC8A1, SLC8A3, SPPL3,
SWAP70, TAC1, TAC4, TACR1, TBXA2R, TMBIM6, TRPC3, TRPC5, TRPM4, TRPV4, TRPV5, XCR1
